Organism: Homo sapiens
Source: CellMarker 2.0
Tissue: Tooth
Condition: normal

Marker genes (3):
- IFNG (interferon gamma): experiment (PMID 34928049)
- EOMES (eomesodermin): experiment (PMID 34928049)
- SLAMF7 (SLAM family member 7): experiment (PMID 34928049)

Cell type: T cell, Tooth
Cell Ontology: CL:0000084
Papers: Landscape of Cell Communication in Human Dental Pulp. Small methods 2021 (PMID 34928049)
